# cerebellar Purkinje cell differentiation

Organism: Rattus norvegicus
Source: Gene Ontology annotations
Aspect: biological process
Evidence codes: IBA biological aspect of ancestor; IEA electronic annotation; IEP expression pattern; ISO sequence orthology; ISS sequence or structural similarity

The process in which neuroblasts acquire specialized structural and/or functional features that characterize the mature cerebellar Purkinje cell. Differentiation includes the processes involved in commitment of a neuroblast to a Purkinje cell fate. A Purkinje cell is an inhibitory GABAergic neuron found in the cerebellar cortex that projects to the deep cerebellar nuclei and brain stem.

Genes annotated directly (6):
- Cend1 (cell cycle exit and neuronal differentiation 1): acts upstream of or within, ISO | involved in, IBA
- Agtpbp1 (ATP/GTP binding carboxypeptidase 1): acts upstream of or within, ISO | involved in, ISO
- Top2a (DNA topoisomerase II alpha): involved in, IEP PMID:11170002
- Lhx1 (LIM homeobox 1): acts upstream of or within, ISO | involved in, ISS
- Faim2 (Fas apoptotic inhibitory molecule 2): involved in, ISS; IEA; ISO
- Foxp2 (forkhead box P2): involved in, ISO

Genes annotated directly: acts upstream of or within, ISO (13):
- Atp2b2 (ATPase plasma membrane Ca2+ transporting 2)
- Atp7a (ATPase copper transporting alpha)
- Atxn2 (ataxin 2)
- Cacna1a (calcium voltage-gated channel subunit alpha1 A)
- Herc1 (HECT and RLD domain containing E3 ubiquitin protein ligase family member 1)
- Ldb1 (LIM domain binding 1)
- Lhx5 (LIM homeobox 5)
- Psap (prosaposin)
- Rora (RAR-related orphan receptor A)
- Skor2 (SKI family transcriptional corepressor 2)
- Slc25a46 (solute carrier family 25, member 46)
- Ttc21b (tetratricopeptide repeat domain 21B)
- Ttll1 (TTL family tubulin polyglutamylase complex subunit L1)

Identifier: GO:0021702
Parent terms: is a cell differentiation in hindbrain; is a central nervous system neuron differentiation; is a GABAergic neuron differentiation; part of cerebellar Purkinje cell layer formation
